antennal coeloconic sensillum ac3
Drosophila melanogaster, Alliance of Genome Resources curated wild-type expression

Coeloconic olfactory sensillum of the antenna that is innervated by two olfactory receptor neurons (ORN), one expressing Or35a and Ir76a and the other expressing either Ir75b or Ir75c (Prieto-Godino et al., 2017; Benton et al., 2025). These sensilla are present on the posterior antennal surface (Benton et al., 2009).

Identifier: FBbt:00110022
Synonyms: antennal coeloconic sensillum C2
Parent terms: is a coeloconic sensillum of antennal segment 3

Genes expressed here (9):
- Ir25a (Ionotropic receptor 25a): (adult stage, in situ reporter) PMID:21940430
- Ir75a (Ionotropic receptor 75a): (adult stage, RNA in situ) PMID:19135896
- Ir75b (Ionotropic receptor 75b): (adult stage, RNA in situ) PMID:19135896
- Ir75c (Ionotropic receptor 75c): (adult stage, RNA in situ) PMID:19135896
- Ir76b (Ionotropic receptor 76b): (adult stage, in situ reporter) PMID:21940430; (adult stage, RNA in situ) PMID:19135896
- Ir8a (Ionotropic receptor 8a): (adult stage, in situ reporter) PMID:21940430
- Obp19d (Odorant-binding protein 19d): (adult stage, immunohistochemistry) PMID:11754509
- Or35a (Odorant receptor 35a): (adult stage, in situ reporter) PMID:19135896; (adult stage, in situ reporter) PMID:21940430; 1 more
- Orco (Odorant receptor co-receptor): (adult stage, RNA in situ) PMID:19135896
